microRNA set: negative regulation of cell communication by electrical coupling involved in cardiac conduction (GO:1901845)
Species: Homo sapiens
Database: miEAA, GO Annotations indirect mature

microRNAs (130):
- hsa-miR-1236-3p
- hsa-miR-1285-3p
- hsa-miR-1307-3p
- hsa-miR-1343-3p
- hsa-miR-138-2-3p
- hsa-miR-150-5p
- hsa-miR-181a-2-3p
- hsa-miR-193b-5p
- hsa-miR-1972
- hsa-miR-1976
- hsa-miR-214-5p
- hsa-miR-2355-5p
- hsa-miR-23a-5p
- hsa-miR-23b-5p
- hsa-miR-24-3p
- hsa-miR-2681-5p
- hsa-miR-26b-3p
- hsa-miR-3065-3p
- hsa-miR-3065-5p
- hsa-miR-3122
- hsa-miR-3182
- hsa-miR-3187-5p
- hsa-miR-34b-3p
- hsa-miR-3609
- hsa-miR-3613-3p
- hsa-miR-3692-3p
- hsa-miR-371a-5p
- hsa-miR-371b-5p
- hsa-miR-372-5p
- hsa-miR-373-5p
- hsa-miR-382-3p
- hsa-miR-383-3p
- hsa-miR-3913-5p
- hsa-miR-411-5p
- hsa-miR-421
- hsa-miR-4279
- hsa-miR-4284
- hsa-miR-4287
- hsa-miR-4427
- hsa-miR-4436b-5p
- hsa-miR-4469
- hsa-miR-4474-3p
- hsa-miR-450a-1-3p
- hsa-miR-4632-3p
- hsa-miR-4633-5p
- hsa-miR-4638-5p
- hsa-miR-4639-3p
- hsa-miR-4668-5p
- hsa-miR-4680-3p
- hsa-miR-4685-3p
- hsa-miR-4690-5p
- hsa-miR-4713-5p
- hsa-miR-4714-3p
- hsa-miR-4722-3p
- hsa-miR-4738-3p
- hsa-miR-4747-5p
- hsa-miR-4755-3p
- hsa-miR-4762-5p
- hsa-miR-4772-3p
- hsa-miR-4796-3p
- hsa-miR-498-5p
- hsa-miR-5001-3p
- hsa-miR-5009-3p
- hsa-miR-505-3p
- hsa-miR-510-3p
- hsa-miR-512-3p
- hsa-miR-513c-5p
- hsa-miR-514b-5p
- hsa-miR-5187-3p
- hsa-miR-5189-5p
- hsa-miR-5196-5p
- hsa-miR-520d-5p
- hsa-miR-524-5p
- hsa-miR-532-5p
- hsa-miR-548a-3p
- hsa-miR-548ae-3p
- hsa-miR-548ah-3p
- hsa-miR-548ah-5p
- hsa-miR-548aj-3p
- hsa-miR-548am-3p
- hsa-miR-548aq-3p
- hsa-miR-548ar-3p
- hsa-miR-548az-3p
- hsa-miR-548e-3p
- hsa-miR-548f-3p
- hsa-miR-548j-3p
- hsa-miR-548x-3p
- hsa-miR-552-3p
- hsa-miR-5571-5p
- hsa-miR-5582-3p
- hsa-miR-580-5p
- hsa-miR-605-5p
- hsa-miR-612
- hsa-miR-616-5p
- hsa-miR-619-5p
- hsa-miR-629-3p
- hsa-miR-6506-5p
- hsa-miR-6509-3p
- hsa-miR-6513-5p
- hsa-miR-6514-3p
- hsa-miR-654-3p
- hsa-miR-660-3p
- hsa-miR-6727-3p
- hsa-miR-6732-5p
- hsa-miR-6741-3p
- hsa-miR-6742-3p
- hsa-miR-6747-3p
- hsa-miR-6758-5p
- hsa-miR-6777-3p
- hsa-miR-6778-3p
- hsa-miR-6783-3p
- hsa-miR-6791-3p
- hsa-miR-6811-3p
- hsa-miR-6814-5p
- hsa-miR-6829-3p
- hsa-miR-6832-5p
- hsa-miR-6836-3p
- hsa-miR-6852-5p
- hsa-miR-6856-5p
- hsa-miR-6860
- hsa-miR-6867-3p
- hsa-miR-6890-3p
- hsa-miR-7113-3p
- hsa-miR-7153-3p
- hsa-miR-7159-5p
- hsa-miR-7977
- hsa-miR-877-3p
- hsa-miR-887-5p
- hsa-miR-939-3p
- hsa-miR-942-5p
